Ago4
Mus musculus, miEAA, miRTarBase mature

microRNAs (13):
mmu-miR-106a-5p, mmu-miR-106b-5p, mmu-miR-1197-3p, mmu-miR-17-5p, mmu-miR-20a-5p, mmu-miR-20b-5p, mmu-miR-3057-3p, mmu-miR-3095-3p, mmu-miR-5101, mmu-miR-542-3p, mmu-miR-669b-5p, mmu-miR-802-5p, mmu-miR-93-5p
